CNDQ
Homo sapiens, Probes & Drugs

Targets (7):
- GRIN1 (glutamate ionotropic receptor NMDA type subunit 1): biochemical pActivity 6.39
- GRIN2A (glutamate ionotropic receptor NMDA type subunit 2A): biochemical pActivity 6.39
- GRIN2B (glutamate ionotropic receptor NMDA type subunit 2B): biochemical pActivity 6.39
- GRIN2C (glutamate ionotropic receptor NMDA type subunit 2C): biochemical pActivity 6.39
- GRIN2D (glutamate ionotropic receptor NMDA type subunit 2D): biochemical pActivity 6.39
- GRIN3A (glutamate ionotropic receptor NMDA type subunit 3A): biochemical pActivity 6.39
- GRIN3B (glutamate ionotropic receptor NMDA type subunit 3B): biochemical pActivity 6.39
